# regulation of GTPase activity

Organism: Bos taurus
Source: Gene Ontology annotations
Aspect: biological process
Evidence codes: ISS sequence or structural similarity

Any process that modulates the rate of GTP hydrolysis by a GTPase.

Genes annotated directly (1):
- ITGB1BP1 (integrin subunit beta 1 binding protein 1): involved in, ISS

Further genes annotated to more specific terms (15):
SH3BP4 BCAR3 RACK1 RGP1 ARL2 ABR RGS16 RAPGEF2 RAP1A TBC1D7 TBC1D2 RIPOR2 RGS10 ADCYAP1 ARFGEF1

Identifier: GO:0043087
Parent terms: is a regulation of hydrolase activity
Child terms with annotated genes: negative regulation of GTPase activity (3); positive regulation of GTPase activity (11); negative regulation of guanyl-nucleotide exchange factor activity (1)
